GO term: 3-beta-hydroxysteroid 3-dehydrogenase (NADP+) activity
Species: Homo sapiens
Database: Gene Ontology annotations
Description: Catalysis of the reaction: a 3-betahydroxyl sterol + NADP+ = a 3-oxosterol sterol + NADPH + H+.
Identifier: GO:0000253
Synonyms: 3-keto sterol reductase activity; 3-keto-steroid reductase activity
Parent terms: is a steroid dehydrogenase activity, acting on the CH-OH group of donors, NAD or NADP as acceptor
Child terms with annotated genes: 3-beta-hydroxy-5-beta-steroid dehydrogenase (NADP+) activity (2); 5-alpha-androstane-3-beta,17-beta-diol dehydrogenase (NADP+) activity (6)
Aspect: molecular function
Evidence codes: EXP inferred from experiment; IBA biological aspect of ancestor; IDA direct assay; IEA electronic annotation; TAS traceable author statement

Genes annotated directly (8):
- AKR1C1 (aldo-keto reductase family 1 member C1): enables, EXP PMID:10998348; EXP PMID:14672942; EXP PMID:19218247; IEA
- AKR1C2 (aldo-keto reductase family 1 member C2): enables, IEA
- AKR1C4 (aldo-keto reductase family 1 member C4): enables, IEA
- CBR3 (carbonyl reductase 3): enables, IEA
- DHRS11 (dehydrogenase/reductase 11): enables, IDA PMID:26920053; IEA
- DHRS4 (dehydrogenase/reductase 4): enables, IDA PMID:18571493; IDA PMID:19056333; IDA (has input 5beta-pregnane-3,20-dione; has output 3beta-hydroxy-5beta-pregnan-20-one; has input isatin; has output 3-hydroxyindolin-2-one) PMID:23128527; IEA
- HSD17B7 (hydroxysteroid 17-beta dehydrogenase 7): enables, EXP PMID:12829805; IDA PMID:12829805; EXP PMID:20659585; TAS; 2 more
- HSD3B1 (hydroxy-delta-5-steroid dehydrogenase, 3 beta- and steroid delta-isomerase 1): enables, EXP PMID:1401999; IEA

Further genes annotated to more specific terms (2):
- AKR1C3 (aldo-keto reductase family 1 member C3)
- HSD17B6 (hydroxysteroid 17-beta dehydrogenase 6)
